T cell activation via T cell receptor contact with antigen bound to MHC molecule on antigen presenting cell
Rattus norvegicus, Gene Ontology annotations

The change in morphology and behavior of a mature or immature T cell resulting from exposure to an antigen for which its T cell receptor is specific bound to an MHC molecule on an antigen presenting cell, leading to the initiation or perpetuation of an immune response.

Identifier: GO:0002291
Synonyms: T lymphocyte activation via T cell receptor contact with antigen bound to MHC molecule on antigen presenting cell; T-cell activation via T cell receptor contact with antigen bound to MHC molecule on antigen presenting cell; T-lymphocyte activation via T cell receptor contact with antigen bound to MHC molecule on antigen presenting cell
Parent terms: is a T cell activation involved in immune response
Aspect: biological process
Evidence codes: IEA electronic annotation; ISO sequence orthology; ISS sequence or structural similarity

Genes annotated directly (4):
- Tyrobp (transmembrane immune signaling adaptor Tyrobp): involved in, ISS; ISO
- Icam1 (intercellular adhesion molecule 1): involved in, ISO
- Apbb1ip (amyloid beta precursor protein binding family B member 1 interacting protein): acts upstream of or within, ISO
- Fgl2 (fibrinogen-like 2): acts upstream of or within, ISO

Genes annotated directly: involved in, IEA; ISO (4):
Itgal, Plxna1, Sema6d, Trem2
